calcium ion import across plasma membrane
Bos taurus, Gene Ontology annotations

The directed movement of calcium ions from outside of a cell, across the plasma membrane and into the cytosol.

Identifier: GO:0098703
Synonyms: calcium ion import into cell; calcium ion uptake into cell
Parent terms: is a calcium ion import; is a calcium ion transmembrane import into cytosol; is a inorganic cation import across plasma membrane; is a calcium ion import into cytosol
Aspect: biological process
Evidence codes: IBA biological aspect of ancestor; IEA electronic annotation

Genes annotated directly (3):
- TRPV1 (transient receptor potential cation channel subfamily V member 1): involved in, IBA; IEA
- TRPV5 (transient receptor potential cation channel subfamily V member 5): involved in, IBA; IEA
- TRPV6 (transient receptor potential cation channel subfamily V member 6): involved in, IBA; IEA

Genes annotated directly: involved in, IBA (4):
- CACNA1C (calcium voltage-gated channel subunit alpha1 C)
- CACNA1F (calcium voltage-gated channel subunit alpha1 F)
- CACNA1G (calcium voltage-gated channel subunit alpha1 G)
- TRPV3 (transient receptor potential cation channel subfamily V member 3)

Genes annotated directly: involved in, IEA (4):
- TRPM1 (transient receptor potential cation channel subfamily M member 1)
- TRPM2 (transient receptor potential cation channel subfamily M member 2)
- SLC24A2 (solute carrier family 24 member 2)
- SLC24A4 (solute carrier family 24 member 4)
